E(spl)mdelta-HLH (Enhancer of split mdelta, helix-loop-helix)
Drosophila melanogaster, TFLink, small-scale evidence

Targets (1):
- erm (earmuff): electrophoretic mobility shift assay [REDfly]; PMID 20965965, 28899667
